Organism: Homo sapiens
Source: miEAA, miRTarBase mature

microRNAs (35):
hsa-miR-6739-3p, hsa-miR-335-3p, hsa-miR-22-5p, hsa-miR-6074, hsa-miR-103a-3p, hsa-miR-548bb-3p, hsa-miR-3942-5p, hsa-miR-376a-3p, hsa-miR-4272, hsa-miR-607, hsa-miR-376b-3p, hsa-miR-7156-5p, hsa-miR-6844, hsa-miR-495-5p, hsa-miR-3671, hsa-miR-1301-3p, hsa-miR-548h-3p, hsa-miR-190a-3p, hsa-miR-367-5p, hsa-miR-548z, hsa-miR-4677-5p, hsa-miR-5580-3p, hsa-miR-548d-3p, hsa-miR-4703-5p, hsa-miR-1277-5p,
hsa-miR-382-5p, hsa-miR-3924, hsa-miR-649, hsa-miR-2116-5p, hsa-miR-5011-5p, hsa-miR-107, hsa-miR-548ac, hsa-miR-4273, hsa-miR-4684-3p, hsa-miR-5047

microRNA set: YAF2
